# USPL1

Organism: Homo sapiens
Source: miEAA, miRTarBase mature

microRNAs (2):
- hsa-miR-320a-3p
- hsa-miR-324-5p
